Organism: Homo sapiens
Source: GenCC gene-disease validity submissions

Genes (1):
- MYH2 (myosin heavy chain 2): supportive (autosomal recessive, Orphanet) PMID:23388406

Disease: childhood-onset autosomal recessive myopathy with external ophthalmoplegia
Identifier: MONDO:0018206
